Organism: Rattus norvegicus
Source: Rat Genome Database disease ontology annotations
Evidence codes: ISS sequence or structural similarity

Genes annotated directly (1):
- Lat (linker for activation of T cells): ISS from MouseDO

Disease: IgG4-related disease
An autoimmune disease that is characterized by tumefactive lesions, a dense lymphoplasmacytic infiltrate rich in IgG4-positive plasma cells, storiform fibrosis, obliterative phlebitis, autoimmune pancreatitis, and sometimes elevated serum IgG4 levels affecting various organs.
Identifier: DOID:0080356
Parent terms: is a autoimmune disease
